Curated Gene Ontology annotations of one organism
Evidence codes: ISS sequence or structural similarity

nucleosome (cellular component, GO:0000786)
- His4 (Histone H4): part of, ISS

DNA binding (molecular function, GO:0003677)
- His4: enables, ISS

protein-containing complex binding (molecular function, GO:0044877)
- P35068 (Histone H2B.1/H2B.2): enables, ISS (has input NuA4 histone acetyltransferase complex)
- P35069 (Histone H2B.3): enables, ISS (has input NuA4 histone acetyltransferase complex)

nucleosome assembly (biological process, GO:0006334)
- His4: involved in, ISS

Organism: Tigriopus californicus
